GO term: GABA biosynthetic process
Species: Gallus gallus
Database: Gene Ontology annotations
Description: The chemical reactions and pathways resulting in the formation of gamma-aminobutyric acid (GABA, 4-aminobutyrate), an amino acid which acts as a neurotransmitter in some organisms.
Identifier: GO:0009449
Synonyms: 4-aminobutanoate biosynthesis; 4-aminobutanoate biosynthetic process; 4-aminobutyrate biosynthesis; 4-aminobutyrate biosynthetic process; GABA biosynthesis; gamma-aminobutyric acid anabolism
Parent terms: is a amino acid biosynthetic process; is a non-proteinogenic amino acid biosynthetic process
Aspect: biological process
Evidence codes: IBA biological aspect of ancestor; IEA electronic annotation

Genes annotated directly (2):
- GAD1 (glutamate decarboxylase 1): involved in, IEA
- GAD2 (glutamate decarboxylase 2): involved in, IBA
